Riboflavin metabolism
Homo sapiens, miEAA, KEGG mature

microRNAs (126):
- hsa-miR-520d-3p
- hsa-miR-619-5p
- hsa-miR-6882-5p
- hsa-miR-648
- hsa-miR-205-5p
- hsa-miR-3650
- hsa-miR-744-3p
- hsa-miR-16-5p
- hsa-miR-4793-5p
- hsa-miR-877-3p
- hsa-miR-106a-5p
- hsa-miR-17-5p
- hsa-miR-508-5p
- hsa-miR-98-5p
- hsa-miR-495-3p
- hsa-miR-103a-3p
- hsa-miR-6513-3p
- hsa-miR-4309
- hsa-let-7f-1-3p
- hsa-miR-15b-5p
- hsa-miR-3679-3p
- hsa-miR-3064-3p
- hsa-miR-4794
- hsa-miR-150-5p
- hsa-miR-371a-5p
- hsa-miR-8082
- hsa-miR-320a-3p
- hsa-miR-4534
- hsa-miR-520e-3p
- hsa-miR-526b-3p
- hsa-miR-3198
- hsa-miR-6849-3p
- hsa-miR-20b-5p
- hsa-miR-6888-5p
- hsa-miR-3974
- hsa-miR-595
- hsa-miR-3115
- hsa-miR-6778-3p
- hsa-miR-1289
- hsa-miR-433-5p
- hsa-miR-26b-5p
- hsa-miR-4715-3p
- hsa-miR-151a-3p
- hsa-miR-4433a-3p
- hsa-miR-4455
- hsa-miR-4252
- hsa-miR-6506-5p
- hsa-miR-497-5p
- hsa-miR-6131
- hsa-miR-5589-5p
- hsa-miR-6512-3p
- hsa-miR-302e
- hsa-miR-4423-5p
- hsa-miR-4731-5p
- hsa-miR-4666a-3p
- hsa-miR-6502-3p
- hsa-miR-7161-3p
- hsa-miR-3156-5p
- hsa-miR-4768-3p
- hsa-miR-7107-5p
- hsa-miR-5688
- hsa-miR-3938
- hsa-miR-15a-5p
- hsa-miR-424-5p
- hsa-miR-519d-3p
- hsa-miR-609
- hsa-miR-25-3p
- hsa-miR-1234-3p
- hsa-miR-520b-3p
- hsa-miR-186-3p
- hsa-miR-4738-3p
- hsa-miR-6840-5p
- hsa-miR-6772-5p
- hsa-miR-373-3p
- hsa-miR-6807-5p
- hsa-miR-766-3p
- hsa-miR-4786-5p
- hsa-miR-127-5p
- hsa-let-7b-5p
- hsa-miR-4524a-5p
- hsa-miR-6501-5p
- hsa-miR-646
- hsa-miR-5089-5p
- hsa-miR-4294
- hsa-miR-4683
- hsa-miR-1179
- hsa-miR-520h
- hsa-miR-1-3p
- hsa-miR-98-3p
- hsa-miR-4524b-5p
- hsa-miR-302c-3p
- hsa-miR-6868-3p
- hsa-miR-503-5p
- hsa-miR-4793-3p
- hsa-miR-136-5p
- hsa-miR-30a-5p
- hsa-miR-186-5p
- hsa-miR-6720-5p
- hsa-let-7a-3p
- hsa-miR-520a-3p
- hsa-miR-300
- hsa-miR-3976
- hsa-miR-302b-3p
- hsa-miR-374b-3p
- hsa-miR-372-3p
- hsa-let-7b-3p
- hsa-miR-3663-5p
- hsa-miR-6514-5p
- hsa-miR-6838-5p
- hsa-miR-520g-3p
- hsa-miR-195-5p
- hsa-miR-221-5p
- hsa-miR-302d-3p
- hsa-miR-520c-3p
- hsa-miR-7703
- hsa-miR-381-3p
- hsa-miR-302a-3p
- hsa-miR-6716-3p
- hsa-miR-8073
- hsa-miR-93-5p
- hsa-miR-1324
- hsa-miR-4781-3p
- hsa-miR-5680
- hsa-miR-106b-5p
- hsa-miR-664a-5p
- hsa-miR-20a-5p
